Relations of Homo sapiens TUBAP2 in curated interaction databases, through Pathway Commons

TUBAP2 interacts with TRIM25 (BioGRID) [PMID 29117863].